Organism: Sus scrofa
Source: Gene Ontology annotations
Aspect: biological process
Evidence codes: IBA biological aspect of ancestor; IEA electronic annotation

Genes annotated directly (3):
- SLC13A2 (solute carrier family 13 member 2): involved in, IBA; IEA
- SLC13A5 (solute carrier family 13 member 5): involved in, IEA
- SLC25A10 (solute carrier family 25 member 10): involved in, IBA

GO term: succinate transmembrane transport
The process in which succinate is transported across a membrane.
Identifier: GO:0071422
Synonyms: succinate membrane transport; transmembrane succinate transport
Parent terms: is a succinate transport; is a carboxylic acid transmembrane transport
